Organism: Rattus norvegicus
Source: Gene Ontology annotations
Aspect: biological process
Evidence codes: IEA electronic annotation; ISO sequence orthology

Genes annotated directly (1):
- Tp53 (tumor protein p53): involved in, ISO

Genes annotated directly: acts upstream of or within, ISO (7):
Asxl1, Blvrb, Ctc1, Fancb, Hoxb4, Lipa, Mir188

Genes annotated directly: involved in, IEA; ISO (4):
- Sbds (Sbds, ribosome maturation factor)
- Ptprc (protein tyrosine phosphatase, receptor type, C)
- Lrp5 (LDL receptor related protein 5)
- Lrrc17 (leucine rich repeat containing 17)

GO term: bone marrow development
The process whose specific outcome is the progression of the bone marrow over time, from its formation to the mature structure.
Identifier: GO:0048539
Parent terms: is a tissue development; is a hematopoietic or lymphoid organ development; part of bone development
